arthrogryposis multiplex congenita-3
Homo sapiens, Alliance of Genome Resources disease annotations

An arthrogryposis multiplex congenita that is characterized by decreased fetal movements, hypotonia, variable skeletal defects, including clubfoot and scoliosis, and delayed motor milestones with difficulty walking and that has material basis in homozygous or compound heterozygous mutation in the SYNE1 gene on chromosome 6q25.

Identifier: DOID:0080979
Synonyms: AMC3; AMCM; arthrogryposis multiplex congenita 3, myogenic type; arthrogryposis multiplex congenita, myogenic type
Parent terms: is a arthrogryposis multiplex congenita
Evidence codes: IAGP association of genotype and phenotype

Associated genes (1):
- SYNE1 (spectrin repeat containing nuclear envelope protein 1): implicated, IAGP
